# E2F3 (AT2G36010)

Organism: Arabidopsis thaliana
Source: AGRIS AtRegNet

Unconfirmed direct targets, activated, PMID 11669580 (1):
AT1G07270

Unconfirmed direct targets, activated, PMID 12089153 (1):
- AT5G42680 (MIZU-KUSSEI-like protein (Protein of unknown function, DUF617))

Unconfirmed direct targets, activated, PMID 15377755 (1):
CDKB1;1

Unconfirmed direct targets, activated, PMID 16126853 (103):
SLD5, DEL3, AT5G63960, AT3G60660, ICU2, LIG1, ORC1B, RAD5, AT5G14530, AT1G34770, SYN3, AT3G23020, ATRAD17, UTR1, ATJ6, AT5G06590, SGA2, PCNA2, AT1G20750, POLD2, RPA2, MSH6, MET1, DUT1, ATXR6,
AT1G33420, ATIM, MCM8, AT5G19920, AT3G51450, ETG1, CHR17, CDC45, TOP3A, CMT3, AT5G03700, ORC3, AT1G20720, SMC2, AT1G45110, AT1G79890, POLA2, AT5G07950, AT1G68200, POLA3, POLD3, RPA32B, ASF1B, TSO2, AT2G24970,
ASG3, REV3, AT3G27640, FAS1, AT4G30840, AT3G02820, EMB2773, AT4G23860, MSH3, PCNA1, AT2G46200, RBR1, AT3G12170, MCM4, MCM9, AT3G63480, HMGB6, AT3G17030, CTF7, PSF1, MSH1, HAG2, PMS1, ARP, AT1G80720,
FANCM, AHP2, UVR3, AT2G47680, ORC6, TCX2, MIM, CDC6, POLH, MCM2, RECQI1, TO2, CDT1A, XBAT34, EMB2775, UNG, GYRA, AT4G17760, CTF18, AT2G46380, ATX1, EMB2813, RNR1, FBL17, AT3G42660,
AT3G14890, SMC6A, ELP2
